ESR2 (estrogen receptor 2)
Homo sapiens, ChEA3 tissue library, urinary

Content: genes co-expressed with the factor in samples of this tissue

Co-expressed genes (300):
RP11-646I6.3, CATSPERB, TPM3P9, ZNF571, POU5F2, FAM47E, DLEU1, ZNF611, CTD-2554C21.2, CFLAR, SFT2D2, CA5B, ZNF562, LINC00680, RP11-551L14.4, WHAMMP3, RP11-226E21.4, LCN15, ZNF519, LIMD1, THADA, ZNF546, POLR1HASP, ZNF470, PFN1P2,
KIAA1328, DIP2C-AS1, ZNF264, HLA-L, RP11-849H4.2, ZNF321P, ZNF549, ZNF587B, FBXO24, GK5, PEAK1, RP11-1023L17.1, EML6, ZNF37BP, AAK1, MCM9, GTF2IP7, LINS1, NOPCHAP1, RP11-453N18.1, ERVFRD-1, CSPG4P12, ZNF493, ZNF345, C12orf76,
B4GALNT2, DDHD1, RSKR, SERPINA10, MLANA, CCDC125, ACSF3, ACOT11, ALG11, SPATA31G1, OLA1P3, TIGD1, LHX4, RPAP2, PRDM7, KCNB1, FRK, ZNF429, ZNF621, ERVW-1, TMEM236, C2orf92, RP11-386I23.1, ZNF675, SMG1,
RP11-484L7.2, HELB, ALOX12P2, POC1B, DMAC2L, SLC35A3, DNAJB7, ARL17B, MCPH1, IGFL4, ZNF814, ZNF506, GPATCH2L, ZNF780A, ZNF788P, UTS2B, ZNF765, TET2, NPIPB4, KIAA2012, ZNF37A, APOL4, PUS7L, AC073333.1, GCSAML,
RP5-1063M23.3, CYB5R4, IKZF3, ZNF774, FSIP2, EFCAB3, CCDC30, GDAP2, CROCCP3, ZNF225, ZNF430, FAM186A, TRMT44, RP11-188C12.2, AKR1B15, GALR1, DELEC1, LCLAT1, ZNF417, CYB5R5, CLN5, AC009060.1, ZNF736, FAM241A, RP1-76C18.1,
RP11-504P24.3, STK31, REL, RP3-449O17.1, RP11-9J18.1, PDE6A, ZFP14, KLHL6, EFCAB5, ZNF790, CIITA, CTCFL, FAM228B, KYNU, INTU, PROX2, ZNF19, CTD-2311M21.2, RP11-124L9.2, SIDT1, TEX9, RABGAP1L, CHRM5, TIMM23B, ZNF585A,
TPTE2P2, RDH16, GTF2IP12, C8orf34, CDKL5, INO80C, BMS1P1, RP11-99A14.1, RP11-455G16.1, KPNA5, RP11-454F8.2, LRCH3, ZNF280D, SKINT1L, ADGB, ZNF200, ZNF490, WTIP, RP11-308D16.2, NSUN4, SPDYE5, SLFN12L, GSTO2, CRACR2A, LRRC37B,
AMN1, SPATA6L, LRP2BP, RP1L1, MTO1, CYP3A5, ATP9B, ZBTB37, ADAMTSL3, RP11-252A24.2, CTD-2206N4.4, WHAMMP2, METTL8, F2RL3, ZNF708, RP11-793H13.12, ZNF670-ZNF695, ZNF619, ZNF141, ZNF808, SZT2, SPDYE16, FAM151B, VPS53, RP11-169L17.3,
AL023806.1, INSL6, OMG, ANKRD20A19P, CCR4, DYNAP, MIPOL1, ZNF564, HNRNPA1P54, ALPK1, RGPD5, AVL9, GVQW1, UNC80, GLB1L3, KNOP1P2, PXMP4, MRTFB, RP11-15J10.8, KLRD1, TPH2, ELMOD3, INTS6, WDPCP, RP11-124L9.1,
CATSPER2, MBD5, ZSCAN5A, SPDYE2, ATXN3, ABCA9, RP11-33B1.1, CCDC90B, APOBEC3G, BCAS3, SLC25A45, ACTR3C, PARP8, RRN3P1, KANSL1, RP11-705C15.2, S100PBP, HLA-DQA1, ZFYVE26, CCDC122, TULP4, CFAP44, HYCC2, ZNF587, EFHC1,
SPDYE10, TAOK1, ZNF605, RASEF, SCART1, TMEM182, USF3, SPATA17, CCDC83, NEDD4, EFCAB6, ZNF487, AC004813.1, SMIM8, MAK, LHFPL5, ZC3H11D, TMEM161B, SNX18P3, SHC4, MTRFR, SMG1P7, C4BPB, ADGRE2, EP400P1,
CFAP107, CARD14, ODF2L, MKNK1, SYNE3, STK33, KCTD18, PDE12, ARSG, SLC22A25, PSMD10P1, MYLK3, SSTR2, CTD-2026D20.3, RAB11FIP1P1, AC010240.2, ZNF568, GIPR, INO80D, SULT1B1, ZNF26, AL136097.1, MYH7B, SIGLEC8, XPNPEP3
